microRNA set: CLK3
Species: Homo sapiens
Database: miEAA, NPInter precursor

microRNAs (2):
hsa-mir-181d hsa-mir-196a-2
